Organism: Homo sapiens
Source: Harmonizome dataset GeneSigDB Published Gene Signatures
Set type: PubMedID
Association: gene-PubMedID associations by PubMedID of publication reporting gene signature
Measurement: association by data aggregation

Genes (22):
AGR2, BOK, CD44, CD59, CUL4B, HGD, HSPB1, INSIG1, LGALS1, MCM3, MMP1, NAP1L4, NDUFA1, NFE2L3, PODXL, RPS12, SYP, THBS1, THBS4, TNC, VBP1, ZNF195

Gene set: 15958054-Table2
Study: PMID:15958054
Link: http://genesigdb.org/genesigdb/signaturedetail.jsp?signatureId=15958054-Table2
